# dipyridamole

Organism: Homo sapiens
Source: DSigDB
Evidence: approved drug, ChEMBL activity

Targets (19):
- CYP2D6 (cytochrome P450 family 2 subfamily D member 6 (gene/pseudogene)): AC50 10000.0 nM; Potency 10000.0 nM; Potency 12589.3 nM
- TSG101 (tumor susceptibility 101): Potency 18337.4 nM
- GMNN (geminin DNA replication inhibitor): Potency 12589.3 nM; Potency 6993.4 nM; Potency 11582.1 nM
- ATM (ATM serine/threonine kinase): Potency 31622.8 nM
- CYP2C19 (cytochrome P450 family 2 subfamily C member 19): Potency 3981.1 nM; Potency 1258.9 nM; AC50 1258.93 nM
- ATAD5 (ATPase family AAA domain containing 5): Potency 231.0 nM; Potency 461.1 nM
- CYP3A4 (cytochrome P450 family 3 subfamily A member 4): AC50 10000.0 nM; Potency 10000.0 nM
- EHMT2 (euchromatic histone lysine methyltransferase 2): Potency 7079.5 nM; Potency 1778.3 nM; Potency 22387.2 nM; Potency 4466.8 nM
- BRCA1 (BRCA1 DNA repair associated): Potency 39810.7 nM
- HSP90AB1 (heat shock protein 90 alpha family class B member 1): IC50 21068.2 nM
- TSHR (thyroid stimulating hormone receptor): Potency 31622.8 nM
- DRD1 (dopamine receptor D1): Potency 10000.0 nM; Potency 2909.1 nM
- KAT2A (lysine acetyltransferase 2A): Potency 25118.9 nM
- HSP90AA1 (heat shock protein 90 alpha family class A member 1): IC50 21068.2 nM
- ALOX15B (arachidonate 15-lipoxygenase type B): Potency 19952.6 nM
- HSD17B10 (hydroxysteroid 17-beta dehydrogenase 10): Potency 25118.9 nM; Potency 12589.3 nM
- USP1 (ubiquitin specific peptidase 1): Potency 22387.2 nM; Potency 31622.8 nM
- THRB (thyroid hormone receptor beta): Potency 39810.7 nM
- CYP2C9 (cytochrome P450 family 2 subfamily C member 9): Potency 7943.3 nM
